Organism: Escherichia coli K-12
Source: Gene Ontology annotations
Aspect: cellular component
Evidence codes: IBA biological aspect of ancestor; IDA direct assay; IPI physical interaction

Genes annotated directly (6):
- bolA (DNA-binding transcriptional dual regulator BolA): part of, IPI PMID:27951647
- grxD (glutaredoxin 4): part of, IPI PMID:19505088; IPI PMID:27951647
- ibaG (acid stress protein IbaG): part of, IPI PMID:27951647
- sufB (Fe-S cluster scaffold complex subunit SufB): part of, IDA PMID:20460376; IPI PMID:26472926; IBA
- sufC (Fe-S cluster scaffold complex subunit SufC): part of, IDA PMID:20460376; IPI PMID:26472926; IBA
- sufD (Fe-S cluster scaffold complex subunit SufD): part of, IDA PMID:20460376; IPI PMID:26472926; IBA

Further genes annotated to more specific terms (2):
- iscS (cysteine desulfurase IscS)
- iscU (scaffold protein for)

GO term: iron-sulfur cluster assembly complex
A protein complex capable of assembling an iron-sulfur (Fe-S) cluster.
Identifier: GO:1990229
Parent terms: is a protein-containing complex; part of cytoplasm
Child terms with annotated genes: IscS-IscU complex (2)
